Disease: adenoid cystic carcinoma
Species: Homo sapiens
Database: Rat Genome Database disease ontology annotations
Description: An adenocarcinoma that is characterized by bands or cylinders of hyalinized or mucinous stroma separating or surrounded by nests or cords of small epithelial cells.
Identifier: DOID:0080202
Synonyms: adenocystic carcinoma; adenocystic carcinomas; adenoid cystic carcinomas; cylindroma; cylindromas
Parent terms: is a carcinoma; is a tonsil cancer
Child terms with annotated genes: salivary gland adenoid cystic carcinoma (3)
Evidence codes: EXP inferred from experiment; IAGP association of genotype and phenotype; IEP expression pattern; IMP mutant phenotype

Genes annotated directly (108):
- AQP1 (aquaporin 1 (Colton blood group)): EXP from CTD PMID:16762588
- ARID1A (AT-rich interaction domain 1A): EXP from CTD PMID:23685749
- ARID2 (AT-rich interaction domain 2): IAGP from ClinVar PMID:25741868
- ARID4B (AT-rich interaction domain 4B): EXP from CTD PMID:23685749
- ARID5B (AT-rich interaction domain 5B): EXP from CTD PMID:23685749
- ASPM (assembly factor for spindle microtubules): EXP from CTD PMID:16762588
- ATM (ATM serine/threonine kinase): EXP from CTD PMID:23685749
- ATR (ATR checkpoint kinase): treatment, IMP PMID:32001675
- ATRX (ATRX chromatin remodeler): EXP from CTD PMID:23685749
- BCL11A (BCL11 transcription factor A): EXP from CTD PMID:16762588
- BCOR (BCL6 corepressor): EXP from CTD PMID:23685749; IAGP from ClinVar
- BCORL1 (BCL6 corepressor like 1): EXP from CTD PMID:23685749
- BRCA1 (BRCA1 DNA repair associated): EXP from CTD PMID:23685749
- BRD1 (bromodomain containing 1): EXP from CTD PMID:23685749
- CCND1 (cyclin D1): EXP from CTD PMID:16762588
- CDH1 (cadherin 1): EXP from CTD PMID:17520682
- CMTR2 (cap methyltransferase 2): EXP from CTD PMID:23685749
- CNTN6 (contactin 6): EXP from CTD PMID:23685749
- CREBBP (CREB binding lysine acetyltransferase): EXP from CTD PMID:23685749
- DAPK1 (death associated protein kinase 1): EXP from CTD PMID:16762588
- DTL (denticleless E3 ubiquitin protein ligase adapter): EXP from CTD PMID:16762588
- DTX4 (deltex E3 ubiquitin ligase 4): EXP from CTD PMID:23685749
- EFHD1 (EF-hand domain family member D1): EXP from CTD PMID:16762588
- EN1 (engrailed homeobox 1): EXP from CTD PMID:16762588
- EP300 (EP300 lysine acetyltransferase): EXP from CTD PMID:23685749
- ERBIN (erbb2 interacting protein): EXP from CTD PMID:23685749
- ESPL1 (extra spindle pole bodies like 1, separase): EXP from CTD PMID:16762588
- FANCA (FA complementation group A): EXP from CTD PMID:16762588
- FAT1 (FAT atypical cadherin 1): EXP from CTD PMID:16762588
- FBXW7 (F-box and WD repeat domain containing 7): EXP from CTD PMID:23685749
- FGF16 (fibroblast growth factor 16): EXP from CTD PMID:23685749
- FGFR2 (fibroblast growth factor receptor 2): EXP from CTD PMID:39077220; IAGP from ClinVar PMID:24993163
- FGFR4 (fibroblast growth factor receptor 4): EXP from CTD PMID:23685749
- FOXO3 (forkhead box O3): EXP from CTD PMID:23685749
- FOXP2 (forkhead box P2): EXP from CTD PMID:23685749
- GAS2 (growth arrest specific 2): EXP from CTD PMID:16762588
- GAS6 (growth arrest specific 6): EXP from CTD PMID:16762588
- GINS2 (GINS complex subunit 2): EXP from CTD PMID:16762588
- GUCY1A1 (guanylate cyclase 1 soluble subunit alpha 1): EXP from CTD PMID:16762588
- H1-4 (H1.4 linker histone, cluster member): EXP from CTD PMID:23685749
- H2AC16 (H2A clustered histone 16): EXP from CTD PMID:23685749
- HOMER3 (homer scaffold protein 3): EXP from CTD PMID:16762588
- HRAS (HRas proto-oncogene, GTPase): EXP from CTD PMID:23685749
- IGFBP2 (insulin like growth factor binding protein 2): EXP from CTD PMID:16762588
- IL17RD (interleukin 17 receptor D): EXP from CTD PMID:23685749
- INSRR (insulin receptor related receptor): EXP from CTD PMID:23685749
- IRX4 (iroquois homeobox 4): EXP from CTD PMID:16762588
- ISYNA1 (inositol-3-phosphate synthase 1): EXP from CTD PMID:16762588
- ITGB4 (integrin subunit beta 4): EXP from CTD PMID:16762588
- JAG1 (jagged canonical Notch ligand 1): EXP from CTD PMID:16762588
- JAK3 (Janus kinase 3): IAGP from ClinVar PMID:14615376
- JMJD1C (jumonji domain containing 1C): EXP from CTD PMID:23685749
- KANSL1 (KAT8 regulatory NSL complex subunit 1): EXP from CTD PMID:23685749
- KAT6A (lysine acetyltransferase 6A): EXP from CTD PMID:23685749
- KDM6A (lysine demethylase 6A): EXP from CTD PMID:23685749; IAGP PMID:23685749 | exacerbates, IAGP PMID:31483290
- KDM6B (lysine demethylase 6B): EXP from CTD PMID:23685749
- KMT2C (lysine methyltransferase 2C): EXP from CTD PMID:23685749 | disease progression, IAGP PMID:31483290
- KRT15 (keratin 15): EXP from CTD PMID:16762588
- KRT5 (keratin 5): EXP from CTD PMID:16762588
- MAGI1 (membrane associated guanylate kinase, WW and PDZ domain containing 1): EXP from CTD PMID:23685749
- MAGI2 (membrane associated guanylate kinase, WW and PDZ domain containing 2): EXP from CTD PMID:23685749
- MAML3 (mastermind like transcriptional coactivator 3): EXP from CTD PMID:23685749
- MAP2K2 (mitogen-activated protein kinase kinase 2): EXP from CTD PMID:23685749
- MARCKS (myristoylated alanine rich protein kinase C substrate): EXP from CTD PMID:16762588
- MARK2 (microtubule affinity regulating kinase 2): EXP from CTD PMID:16762588
- MGA (MAX dimerization protein MGA): EXP from CTD PMID:23685749
- MIER2 (MIER family member 2): EXP from CTD PMID:16762588
- MLC1 (modulator of VRAC current 1): EXP from CTD PMID:16762588
- MORF4L1 (mortality factor 4 like 1): EXP from CTD PMID:23685749
- MYB (MYB proto-oncogene, transcription factor): EXP from CTD PMID:23685749
- MYBL1 (MYB proto-oncogene like 1): EXP from CTD PMID:23685749
- MYCBP (MYC binding protein): EXP from CTD PMID:23685749
- MYCN (MYCN proto-oncogene, bHLH transcription factor): EXP from CTD PMID:23685749
- NETO2 (neuropilin and tolloid like 2): EXP from CTD PMID:16762588
- NFIB (nuclear factor I B): EXP from CTD PMID:23685749
- NOTCH1 (notch receptor 1): EXP from CTD PMID:23685749; IAGP from ClinVar
- NSD1 (nuclear receptor binding SET domain protein 1): EXP from CTD PMID:23685749
- NTRK3 (neurotrophic receptor tyrosine kinase 3): treatment, IMP PMID:23027130
- PCSK1N (proprotein convertase subtilisin/kexin type 1 inhibitor): EXP from CTD PMID:16762588
- PDZK1 (PDZ domain containing 1): EXP from CTD PMID:16762588
- PIK3CA (phosphatidylinositol-4,5-bisphosphate 3-kinase catalytic subunit alpha): EXP from CTD PMID:23685749; IAGP from ClinVar PMID:15016963
- PRKDC (protein kinase, DNA-activated, catalytic subunit): EXP from CTD PMID:23685749
- PTEN (phosphatase and tensin homolog): EXP from CTD PMID:23685749
- PYGB (glycogen phosphorylase B): EXP from CTD PMID:16762588
- RBFOX2 (RNA binding fox-1 homolog 2): EXP from CTD PMID:16762588
- SERPINF1 (serpin family F member 1): EXP from CTD PMID:16762588
- SETD2 (SET domain containing 2, histone lysine methyltransferase): EXP from CTD PMID:23685749
- SLC24A3 (solute carrier family 24 member 3): EXP from CTD PMID:16762588
- SLC3A2 (solute carrier family 3 member 2): disease progression, IEP PMID:23516127
- SLC7A5 (solute carrier family 7 member 5): disease progression, IEP PMID:23516127
- SMARCA2 (SWI/SNF related BAF chromatin remodeling complex subunit ATPase 2): EXP from CTD PMID:23685749; IAGP from ClinVar
- SMARCE1 (SWI/SNF related BAF chromatin remodeling complex subunit E1): EXP from CTD PMID:23685749
- SMC1A (structural maintenance of chromosomes 1A): EXP from CTD PMID:23685749
- SON (SON DNA and RNA binding protein): EXP from CTD PMID:16762588
- SOX11 (SRY-box transcription factor 11): EXP from CTD PMID:16762588
- SOX4 (SRY-box transcription factor 4): EXP from CTD PMID:16762588
- SRCAP (Snf2 related CREBBP activator protein): EXP from CTD PMID:23685749
- ST3GAL4 (ST3 beta-galactoside alpha-2,3-sialyltransferase 4): EXP from CTD PMID:16762588
- STAG3L1 (STAG3 cohesin complex component like 1 (pseudogene)): EXP from CTD PMID:16762588
- TLK1 (tousled like kinase 1): EXP from CTD PMID:23685749
- TOP2A (DNA topoisomerase II alpha): EXP from CTD PMID:16762588
- TP53 (tumor protein p53): EXP from CTD PMID:23685749 | disease progression, IEP PMID:16249115
- UHRF1 (ubiquitin like with PHD and ring finger domains 1): EXP from CTD PMID:23685749
- VCAN (versican): EXP from CTD PMID:16762588
- WNT5B (Wnt family member 5B): EXP from CTD PMID:16762588
- XAGE1A (X antigen family member 1A): EXP from CTD PMID:24648988
- XRN2 (5'-3' exoribonuclease 2): IAGP PMID:21692051
- ZIM2 (zinc finger imprinted 2): EXP from CTD PMID:16762588

Genes annotated directly: IAGP from ClinVar (4):
- BAP1 (BRCA1 associated deubiquitinase 1)
- MECOM (MDS1 and EVI1 complex locus)
- STAT3 (signal transducer and activator of transcription 3)
- SMARCB1 (SWI/SNF related BAF chromatin remodeling complex subunit B1)

Further genes annotated to more specific terms (3):
MIR155, MTUS1, UCHL1
